Organism: Mus musculus
Source: Mouse Genome Informatics, Mammalian Phenotype annotations of single-gene genotypes

Genes whose perturbation gives this phenotype (51):
- Adamts3 (ADAM metallopeptidase with thrombospondin type 1 motif 3): Adamts3<tm1.2Itl>/Adamts3<tm1.2Itl> PMID:26446156
- Adar (adenosine deaminase, RNA-specific): Adar<tm1.1Knk>/Adar<tm1.1Knk> PMID:14613934
- Aldh2 (aldehyde dehydrogenase 2, mitochondrial): Aldh2<tm1.1Mak>/Aldh2<+> PMID:26150517; Aldh2<tm1.1Mak>/Aldh2<tm1.1Mak> PMID:26150517
- Cbs (cystathionine beta-synthase): Cbs<tm1Unc>/Cbs<tm1Unc> PMID:15887121
- Ccr2 (C-C motif chemokine receptor 2): Ccr2<tm1Ifc>/Ccr2<tm1Ifc> PMID:10751350
- Creld2 (cysteine-rich with EGF-like domains 2): Creld2<tm1.1Emass>/Creld2<tm1.1Emass> PMID:34549824
- Ctnnb1 (catenin beta 1): Ctnnb1<tm1(Nfkbia)Rsu>/Ctnnb1<+> PMID:11585809
- Entpd5 (ectonucleoside triphosphate diphosphohydrolase 5): Entpd5<tm1Rre>/Entpd5<tm1Rre> PMID:19176496
- Epo (erythropoietin): Epo<tm1Jae>/Epo<tm1Jae> PMID:7553874
- Epor (erythropoietin receptor): Epor<tm1Jae>/Epor<tm1Jae> PMID:7553874; Epor<tm1Lizon>/Epor<tm1Lizon> PMID:8799165
- Ercc1 (excision repair cross-complementing rodent repair deficiency, complementation group 1): Ercc1<tm1Jhjh>/Ercc1<tm1Jhjh> PMID:17183314
- Faim (Fas apoptotic inhibitory molecule): Faim<tm1Kplm>/Faim<tm1Kplm> PMID:19300454
- Gba1 (glucosylceramidase beta 1): Gba1<tm1Rlp>/Gba1<tm1Rlp> PMID:11994410
- Glmp (glycosylated lysosomal membrane protein): Glmp<Gt(P084H04)Wrst>/Glmp<Gt(P084H04)Wrst> PMID:24487409
- Igfbp1 (insulin-like growth factor binding protein 1): Igfbp1<tm1Taub>/Igfbp1<tm1Taub> PMID:12511596
- Ikbkb (inhibitor of kappaB kinase beta): Ikbkb<tm1Trk>/Ikbkb<tm1Trk> PMID:10229185; Ikbkb<tm1Ver>/Ikbkb<tm1Ver> PMID:10195897
- Ikbkg (inhibitor of kappaB kinase gamma): Ikbkg<tm1Mka>/Y PMID:10911991; Ikbkg<tm1Mka>/Ikbkg<+> PMID:10911991; Ikbkg<tm1Mak>/Y PMID:10766741
- Il10 (interleukin 10): Il10<tm1Cgn>/Il10<tm1Cgn> PMID:16497487
- Il6ra (interleukin 6 receptor, alpha): Il6ra<tm1.2Jcbr>/Il6ra<tm1.2Jcbr> PMID:23954788
- Iqgap2 (IQ motif containing GTPase activating protein 2): Iqgap2<tm1Vs>/Iqgap2<tm1Vs> PMID:18180285
- Jun (Jun proto-oncogene, AP-1 transcription factor subunit): Jun<tm1Wag>/Jun<tm1Wag> PMID:10352021; Jun<tm1Wag>/Jun<tm1Wag> PMID:8371760
- Krt18 (keratin 18): Krt18<tm1Tmm>/Krt18<tm1Tmm> PMID:27689336
- Ldlr (low density lipoprotein receptor): Ldlr<tm1Her>/Ldlr<tm1Her> PMID:21690266
- Lep (leptin): Lep<ob>/Lep<ob> PMID:22118645
- Lepr (leptin receptor): Lepr<db>/Lepr<db> PMID:22118645
- Map2k4 (mitogen-activated protein kinase kinase 4): Map2k4<tm1Lizon>/Map2k4<tm1Lizon> PMID:9618507
- Meis2 (Meis homeobox 2): Meis2<tm1.2Zkoz>/Meis2<tm1.2Zkoz> PMID:26545946
- Mir149 (microRNA 149): Mir149<em1Ydw>/Mir149<em1Ydw> PMID:29029439
- Mycn (Mycn proto-oncogene, bHLH transcription factor): Mycn<tm1Fwa>/Mycn<tm1Fwa> PMID:9520320
- Ncoa5 (nuclear receptor coactivator 5): Ncoa5<tm1Hxia>/Ncoa5<+> PMID:24332041
- Ncoa6 (nuclear receptor coactivator 6): Ncoa6<tm1.1Jkr>/Ncoa6<tm1.1Jkr> PMID:12446700
- Nfe2l2 (nuclear factor, erythroid derived 2, like 2): Nfe2l2<tm1Mym>/Nfe2l2<tm1Mym> PMID:18395094
- Nr1h4 (nuclear receptor subfamily 1, group H, member 4): Nr1h4<tm1Gonz>/Nr1h4<tm1Gonz> PMID:17183066; Nr1h4<tm1.2Auw>/Nr1h4<tm1.2Auw> PMID:19815629; Nr1h4<tm1Gonz>/Nr1h4<tm1Gonz> PMID:17283114
- Nrbf2 (nuclear receptor binding factor 2): Nrbf2<Gt(Ayu21-W143)Imeg>/Nrbf2<Gt(Ayu21-W143)Imeg> PMID:24849286
- Polb (polymerase (DNA directed), beta): Polb<tm1.1Jbsw>/Polb<tm1.1Jbsw> PMID:22493258
- Pon3 (paraoxonase 3): Pon3<tm1Dmsh>/Pon3<tm1Dmsh> PMID:25477283
- Rb1cc1 (RB1-inducible coiled-coil 1): Rb1cc1<tm1.2Guan>/Rb1cc1<tm1.2Guan> PMID:17015619
- Rbck1 (RanBP-type and C3HC4-type zinc finger containing 1): Rbck1<tm1Kiwa>/Rbck1<tm1Kiwa> PMID:19136968
- Rela (Rela proto-oncogene, NFKB subunit): Rela<tm1.2Gho>/Rela<tm1.2Gho> PMID:18408078; Rela<tm1Bal>/Rela<tm1Bal> PMID:7603567; Rela<tm1Bal>/Rela<tm1Bal> PMID:10518539
- Rgn (regucalcin): Rgn<tm1Aish>/Rgn<tm1Aish> PMID:12368201
- Rnf139 (ring finger protein 139): Rnf139<tm1(KOMP)Wtsi>/Rnf139<tm1(KOMP)Wtsi> PMID:26319415
- Sec61a1 (SEC61 translocon subunit alpha 1): Sec61a1<m1Gek>/Sec61a1<m1Gek> PMID:19934005
- Selenop (selenoprotein P): Selenop<tm1Rfb>/Selenop<tm1Rfb> PMID:18424738
- Slc20a1 (solute carrier family 20, member 1): Slc20a1<tm1.2Lbek>/Slc20a1<tm1.2Lbek> PMID:20161774
- Slc25a17 (solute carrier family 25 (mitochondrial carrier, peroxisomal membrane protein), member 17): Slc25a17<Gt(XB686)Byg>/Slc25a17<Gt(XB686)Byg> PMID:32266253
- Sod2 (superoxide dismutase 2, mitochondrial): Sod2<tm1Cje>/Sod2<+> PMID:11226230
- Sumf1 (sulfatase modifying factor 1): Sumf1<Gt(RST760)Byg>/Sumf1<Gt(RST760)Byg> PMID:17360554
- Timp3 (tissue inhibitor of metalloproteinase 3): Timp3<tm1Rkho>/Timp3<tm1Rkho> PMID:15322543
- Tnip1 (TNFAIP3 interacting protein 1): Tnip1<tm1.1Ama>/Tnip1<tm1.1Ama> PMID:19060883
- Vasn (vasorin): Vasn<tm1Zgl>/Vasn<tm1Zgl> PMID:21658601
- Xbp1 (X-box binding protein 1): Xbp1<tm1Glm>/Xbp1<tm1Glm> PMID:10652269

Phenotype: increased hepatocyte apoptosis
increase in the number of hepatocytes undergoing programmed cell death
Identifier: MP:0003887
Parent terms: is a increased apoptosis; is a abnormal hepatocyte physiology
